# endomembrane system organization

Organism: Homo sapiens
Source: Gene Ontology annotations
Aspect: biological process
Further genes annotated only to more specific terms: 504
Evidence codes: IBA biological aspect of ancestor; IEA electronic annotation; IMP mutant phenotype

A process that is carried out at the cellular level which results in the assembly, arrangement of constituent parts, or disassembly of the endomembrane system.

Genes annotated directly (4):
- ARFGEF2 (ARF guanine nucleotide exchange factor 2): involved in, IMP PMID:20360857; IEA
- VMP1 (vacuole membrane protein 1): involved in, IBA
- SEC23IP (SEC23 interacting protein): involved in, IEA
- ARFGEF1 (ARF guanine nucleotide exchange factor 1): involved in, IMP PMID:20360857; IEA

Identifier: GO:0010256
Synonyms: endomembrane organization; endomembrane system organisation
Parent terms: is a cellular component organization
Child terms with annotated genes: nuclear envelope organization (54); plasma membrane organization (120); endoplasmic reticulum organization (79); Golgi organization (133); endosome organization (91); secretory granule organization (64); synaptic vesicle membrane organization (19)
